# PMC4230043-Table3.XLSX-Combined NR Aging Gene Set Up-P-Adjusted Bonferoni 0 05

Organism: Homo sapiens
Source: Enrichr library Rummagene signatures
Set type: gene sets mined from supplementary tables of open-access papers
Resource: https://rummagene.com/

Labelled up (69):
AR, CDX2, CEBPA, CEBPB, EBF1, EHF, ELF1, ELF5, ESR1, ESR2, ESRRA, ETS1, FEV, FLI1, FOS, FOSL1, FOSL2, FOXA1, FOXF2, FOXH1, FOXO3, FOXP1, FOXP2, GATA2, GATA3,
HNF1A, HNF4A, HNF4G, HSF1, INSM1, IRF1, IRF2, JUN, JUNB, JUND, KLF5, MAFF, MAFK, MEF2A, MEF2C, NFATC2, NFE2L2, NFIC, NFKB1, NR2F1, NR3C1, NR4A2, POU2F2, PPARG, PRDM1,
REL, RELA, REST, RUNX1, RUNX2, SOAT1, SPI1, SPIB, SREBF1, SREBF2, SRF, STAT1, STAT3, TBP, TCF7L2, TEAD1, TRIM63, ZNF263, ZNF354C

Study: PMC4230043
